Gene set: Paliperidone
Species: Homo sapiens
Database: Enrichr library MAGMA Drugs and Diseases
Set type: genes mapped to variants associated with a trait
Resource: https://github.com/nybell/drugsets/tree/main/DATA/GENESETS

Genes (9):
- DRD1 (dopamine receptor D1)
- DRD2 (dopamine receptor D2)
- EHMT2 (euchromatic histone lysine methyltransferase 2)
- CYP2D6 (cytochrome P450 family 2 subfamily D member 6 (gene/pseudogene))
- ERBB4 (erb-b2 receptor tyrosine kinase 4)
- MC4R (melanocortin 4 receptor)
- SH2B1 (SH2B adaptor protein 1)
- HTR2A (5-hydroxytryptamine receptor 2A)
- RABEP1 (rabaptin, RAB GTPase binding effector protein 1)
